Organism: Sus scrofa
Source: miEAA, miRBase Family precursor

microRNAs (2):
ssc-mir-219a, ssc-mir-219b

microRNA set: mir-219
